Organism: Rattus norvegicus
Source: Gene Ontology annotations
Aspect: cellular component
Evidence codes: IBA biological aspect of ancestor; IDA direct assay; IEA electronic annotation; ISO sequence orthology; ISS sequence or structural similarity; NAS non-traceable author statement; TAS traceable author statement

Genes annotated directly (23):
- Pmp22 (peripheral myelin protein 22): located in, IDA PMID:11717414
- Tacstd2 (tumor-associated calcium signal transducer 2): is active in, IBA
- Ocln (occludin): is active in, IBA | located in, NAS PMID:11958524; IEA; ISO
- Tjp1: is active in, IBA | located in, IDA PMID:17899156; IEA; ISO
- Amotl2 (angiomotin like 2): is active in, IBA | located in, ISO
- Epcam (epithelial cell adhesion molecule): is active in, IBA | located in, IDA PMID:16054130; IEA; ISO
- Cldn1 (claudin 1): is active in, IBA | located in, IDA PMID:11159859; IDA PMID:19929946; IEA; ISS; 1 more
- Mtdh (metadherin): located in, IDA PMID:15383321; IEA
- Adcyap1r1 (ADCYAP receptor type I): located in, IDA PMID:16626868
- Popdc3 (popeye domain cAMP effector 3): is active in, IBA
- Magi2 (membrane associated guanylate kinase, WW and PDZ domain containing 2): located in, ISS; ISO
- Aoc1 (amine oxidase, copper containing 1): located in, IDA PMID:18855986
- Popdc1 (popeye domain cAMP effector 1): is active in, IBA | located in, ISS; IEA; ISO
- Cldn5 (claudin 5): is active in, IBA | located in, IEA; ISS (part of bile canaliculus; part of liver); ISO
- Atp7b (ATPase copper transporting beta): located in, IDA PMID:18395099
- Tjp2: located in, IDA PMID:10559001; IEA; ISO
- Cldn3 (claudin 3): is active in, IBA | located in, IDA PMID:11159882; IEA; ISS (part of bile canaliculus; part of liver); ISO
- Prkci (protein kinase C, iota): located in, IDA PMID:9763423
- Cldn11 (claudin 11): is active in, IBA | located in, TAS PMID:11316752; IEA; ISS; ISO
- Cxadr (CXADR cell adhesion molecule): is active in, IBA | located in, IDA PMID:12808125; IDA PMID:17675666; IEA; ISO
- Cldn7 (claudin 7): is active in, IBA | located in, IEA; ISS; ISO
- Jam3 (junctional adhesion molecule 3): colocalizes with, ISS | located in, IEA; ISO
- Cldn16 (claudin 16): is active in, IBA | located in, TAS PMID:11729235; IDA PMID:15496416; IEA; ISS; 1 more

Genes annotated directly: located in, IEA; ISO (25):
Cldn9, Usp53, Wnk3, Rap2c, Ubn1, Esam, Clmp, Tgfbr1, Tjp3, Cdh5, Frmd4a, Ccnd1, Cyth2, Frmd4b, Cldn8, Ect2, Cldn2, Rap2b, Marveld2, Pard6a, Mpp7, Vapa, Eppk1, Pard6b, Rig1

Genes annotated directly: located in, ISO (18):
Ank3, Rapgef2, Marveld3, Apc, Prkcz, Dlg1, Jaml, C1qtnf5, Cdk4, Fzd5, Dlg3, Ybx3, Cgnl1, Ctnnb1, Ctnnd1, Cyth3, Strn, Frmpd2

Genes annotated directly: located in, IEA (39):
AABR07028615.1 AABR07043897.1 Arhgap17 Arhgef2 Ash1l Ccdc85c Cldn12 Cldn20 Cldn23 Cldn34b3 Cldnd1 Cxadrl1 Epb41l4b Ildr1 Ildr2 Jam2 Lin7a Lin7b Lin7c Lsr Luzp1 Magi1 Magi3 Mapk15 Mospd4
Mxra8 Nphp1 Pals1 Pard3b Pard6g Pdcd6ip Rpgrip1l Sympk Synpo Tbcd Traf4 Vasp Wwtr1 Yap1

Genes annotated directly: is active in, IBA | located in, IEA; ISO (13):
Cldn14 Patj Cldn10 Amot Igsf5 Mpdz F11r Cgn Cldn6 Cldn4 Pof1b Amotl1 Cldn19

Genes annotated directly: is active in, IBA | located in, IEA (14):
Cldn34b4, Cldn34d, Samt4, Samt3, Cldn34a, Cldn15, Cldn22, Cldn18, Cldn34b, Cldn34e, Cldn25, Cldn34c4, Samt1, Cldn24

Genes annotated directly: located in, ISS; IEA; ISO (7):
- Sh3bp1 (SH3-domain binding protein 1)
- Cyth1 (cytohesin 1)
- Rab13 (RAB13, member RAS oncogene family)
- Wnk4 (WNK lysine deficient protein kinase 4)
- Shroom2 (shroom family member 2)
- Pard3 (par-3 family cell polarity regulator)
- Micall2 (MICAL-like 2)

GO term: bicellular tight junction
An occluding cell-cell junction that is composed of a branching network of sealing strands that completely encircles the apical end of each cell in an epithelial sheet; the outer leaflets of the two interacting plasma membranes are seen to be tightly apposed where sealing strands are present. Each sealing strand is composed of a long row of transmembrane adhesion proteins embedded in each of the two interacting plasma membranes.
Identifier: GO:0005923
Synonyms: zonula occludens
Parent terms: is a tight junction; part of apical junction complex
